Gene set: Genee-Wiedemann syndrome
Species: Homo sapiens
Database: Enrichr library Rare Diseases AutoRIF ARCHS4 Predictions
Set type: genes associated with a disease
Resource: https://amp.pharm.mssm.edu/geneshot/

Genes (200):
LMNB2, NUP205, PDCD11, SERBP1, CCT4, SRSF2, BUB1B, ANAPC1, WDR4, FASTKD4, PLK1, PRMT1, NOC2L, MCM5, NCAPG2, IARS1, CAD, CDCA5, POLE, RFWD3, HCFC1, PPIA, WDR3, IPO7, ABCE1,
SRPK1, GART, NONO, MDN1, TRIP13, NCAPD2, AK2, ATAD3A, CCT6A, NCAPD3, WDR5, POLA1, CDC20, PPRC1, FEN1, HNRNPL, DDX21, GEMIN4, PTBP1, TICRR, SF3B3, EIF3B, EIF4B, PA2G4, PRPF19,
LMNB1, XPO5, NOLC1, DKC1, MYBBP1A, TCOF1, CCT7, NPM1, HDGF, MCM4, MCM7, MTHFD2, MYBL2, TFDP1, TOPBP1, EIF3C, NPM3, ARHGAP11A, HSP90AB1, GANAB, STIP1, NUP153, CCNA2, NME2, POLD1,
SNRNP200, TRAP1, TRIM28, SMPD4, EEF2, RRP1B, CCT8, RAN, PGAM5, KIF20A, HSPA9, WDR43, SRSF1, CSE1L, KIFC1, ATIC, NOP14, PAICS, XPO1, KIF2C, HASPIN, NSUN2, FKBP4, KHSRP, FOXM1,
NAT10, YBX1, CCT3, AHCY, DARS2, XRCC5, RACGAP1, U2AF2, UTP20, HEATR1, LRRC59, ALYREF, C1QBP, PHB1, SYNCRIP, SPAG5, TPX2, MCM3, RFC3, SNRPB, THOP1, TTLL12, PABPC4, NUP210, SLC1A5,
KPNB1, TEAD4, CTPS1, ATAD2, DDX54, HNRNPAB, MKI67, URB2, FTSJ3, GCN1, PRKDC, MRPL37, ENTR1, CCDC86, SHMT2, DHX37, XRCC6, IPO5, RRS1, HNRNPF, PRPF8, MCM2, FBL, EIF4G1, DHX9,
MTHFD1, RCC1, TSR1, FANCI, G3BP1, PARP1, CDC6, EPRS1, LONP1, RCC2, CCT5, DDX11, NUP188, NDC1, CLUH, PHB2, XPOT, E2F1, PES1, IMPDH2, URB1, CNOT1, EIF5A, RPL4, SSRP1,
EXO1, CCNF, TARS1, HSPD1, UBA2, PRC1, GTPBP4, ETF1, TMPO, NOP2, NAA50, INCENP, LARP1, PFAS, HNRNPU, PPM1G, ESPL1, VARS1, IPO4, RPL12, CDC25A, PYCR1, NOL6, ILF3, EIF3A
